# diffuse scleroderma

Organism: Caenorhabditis elegans
Source: Alliance of Genome Resources disease annotations
Evidence codes: IEA electronic annotation

A rapid onset form of SYSTEMIC SCLERODERMA with progressive widespread SKIN thickening over the arms, the legs and the trunk, resulting in stiffness and disability.

Associated genes (17):
- C32B5.7 (Peptidase C1A papain C-terminal domain-containing protein): marker via orthology, IEA based on CTSS (Hsa)
- cav-1 (Caveolin;Caveolin-1): implicated via orthology, IEA based on CAV1 (Hsa)
- cav-2 (Caveolin-2): implicated via orthology, IEA based on CAV1 (Hsa)
- F25D1.3 (Interleukin-17): marker via orthology, IEA based on IL17F (Hsa)
- haf-7 (HAlF transporter (PGP related)): implicated via orthology, IEA based on TAP1 (Hsa), TAP2 (Hsa)
- haf-8 (HAlF transporter (PGP related)): implicated via orthology, IEA based on TAP1 (Hsa), TAP2 (Hsa)
- pik-1 (Pelle-like serine/threonine-protein kinase pik-1): implicated via orthology, IEA based on IRAK1 (Hsa)
- srp-2 (Serpin domain-containing protein): marker via orthology, IEA based on AGT (Hsa)
- srp-6 (Serpin domain-containing protein): marker via orthology, IEA based on AGT (Hsa)
- srp-7 (Serpin domain-containing protein): marker via orthology, IEA based on AGT (Hsa)
- srp-8 (Serpin domain-containing protein): marker via orthology, IEA based on AGT (Hsa)
- sta-1 (Signal transducer and activator of transcription 1): implicated via orthology, IEA based on STAT4 (Hsa)
- top-2 (DNA topoisomerase 2 top-2): implicated via orthology, IEA based on TOP2A (Hsa)
- ver-1 (Protein ver-1): marker via orthology, IEA based on KDR (Hsa)
- ver-3 (Tyrosine-protein kinase receptor ver-3): marker via orthology, IEA based on KDR (Hsa)
- ver-4 (Tyrosine-protein kinase receptor ver-4): marker via orthology, IEA based on KDR (Hsa)
- wrn-1 (ATP-dependent helicase wrn-1): implicated via orthology, IEA based on WRN (Hsa)

Identifier: DOID:1580
Synonyms: diffuse cutaneous systemic sclerosis; Diffuse Systemic Sclerosis; sudden onset scleroderma; sudden onset sclerodermas
Parent terms: is a systemic scleroderma
